WAY-296787
Homo sapiens, Probes & Drugs

Targets (6):
- ALDH1A1 (aldehyde dehydrogenase 1 family member A1): biochemical pActivity 4.45
- FBXO3 (F-box protein 3): biochemical pActivity 4.8
- FTL (ferritin light chain): biochemical pActivity 4.5
- KDM4E (lysine demethylase 4E): biochemical pActivity 4.45
- MAPT (microtubule associated protein tau): biochemical pActivity 4.45
- MPI (mannose phosphate isomerase): biochemical pActivity 4.62
